# Translation iModulon

Organism: Escherichia coli K-12 MG1655
Source: iModulonDB, dataset precise1k
Method: independent component analysis of an RNA expression compendium
Expression variance explained: 0.75%

Member genes:
- rpsB (b0169): 30S ribosomal subunit protein S2 [Translation, ribosomal structure and biogenesis]
- tsf (b0170): protein chain elongation factor EF-Ts [Translation, ribosomal structure and biogenesis]
- rpmF (b1089): 50S ribosomal subunit protein L32 [Translation, ribosomal structure and biogenesis]
- rpmI (b1717): 50S ribosomal subunit protein L35 [Translation, ribosomal structure and biogenesis]
- rplY (b2185): 50S ribosomal subunit protein L25 [Translation, ribosomal structure and biogenesis]
- rplS (b2606): 50S ribosomal subunit protein L19 [Translation, ribosomal structure and biogenesis]
- trmD (b2607): tRNA m(1)G37 methyltransferase [Translation, ribosomal structure and biogenesis]
- rimM (b2608): ribosome maturation factor RimM [Translation, ribosomal structure and biogenesis]
- rpsP (b2609): 30S ribosomal subunit protein S16 [Translation, ribosomal structure and biogenesis]
- truB (b3166): tRNA pseudouridine(55) synthase [Translation, ribosomal structure and biogenesis]
- rbfA (b3167): 30S ribosome binding factor [Translation, ribosomal structure and biogenesis]
- rpsI (b3230): 30S ribosomal subunit protein S9 [Translation, ribosomal structure and biogenesis]
- rplM (b3231): 50S ribosomal subunit protein L13 [Translation, ribosomal structure and biogenesis]
- rplQ (b3294): 50S ribosomal subunit protein L17 [Translation, ribosomal structure and biogenesis]
- rpoA (b3295): RNA polymerase subunit alpha [Transcription]
- rpsD (b3296): 30S ribosomal subunit protein S4 [Translation, ribosomal structure and biogenesis]
- rpsK (b3297): 30S ribosomal subunit protein S11 [Translation, ribosomal structure and biogenesis]
- rpsM (b3298): 30S ribosomal subunit protein S13 [Translation, ribosomal structure and biogenesis]
- rpmJ (b3299): 50S ribosomal subunit protein L36 [Translation, ribosomal structure and biogenesis]
- secY (b3300): Sec translocon subunit SecY [Intracellular trafficking, secretion, and vesicular transport]
- rplO (b3301): 50S ribosomal subunit protein L15 [Translation, ribosomal structure and biogenesis]
- rpmD (b3302): 50S ribosomal subunit protein L30 [Translation, ribosomal structure and biogenesis]
- rpsE (b3303): 30S ribosomal subunit protein S5 [Translation, ribosomal structure and biogenesis]
- rplR (b3304): 50S ribosomal subunit protein L18 [Translation, ribosomal structure and biogenesis]
- rplF (b3305): 50S ribosomal subunit protein L6 [Translation, ribosomal structure and biogenesis]
- rpsH (b3306): 30S ribosomal subunit protein S8 [Translation, ribosomal structure and biogenesis]
- rpsN (b3307): 30S ribosomal subunit protein S14 [Translation, ribosomal structure and biogenesis]
- rplE (b3308): 50S ribosomal subunit protein L5 [Translation, ribosomal structure and biogenesis]
- rplX (b3309): 50S ribosomal subunit protein L24 [Translation, ribosomal structure and biogenesis]
- rplN (b3310): 50S ribosomal subunit protein L14 [Translation, ribosomal structure and biogenesis]
- rpsQ (b3311): 30S ribosomal subunit protein S17 [Translation, ribosomal structure and biogenesis]
- rpmC (b3312): 50S ribosomal subunit protein L29 [Translation, ribosomal structure and biogenesis]
- rplP (b3313): 50S ribosomal subunit protein L16 [Translation, ribosomal structure and biogenesis]
- rpsC (b3314): 30S ribosomal subunit protein S3 [Translation, ribosomal structure and biogenesis]
- rplV (b3315): 50S ribosomal subunit protein L22 [Translation, ribosomal structure and biogenesis]
- rpsS (b3316): 30S ribosomal subunit protein S19 [Translation, ribosomal structure and biogenesis]
- rplB (b3317): 50S ribosomal subunit protein L2 [Translation, ribosomal structure and biogenesis]
- rplW (b3318): 50S ribosomal subunit protein L23 [Translation, ribosomal structure and biogenesis]
- rplD (b3319): 50S ribosomal subunit protein L4 [Translation, ribosomal structure and biogenesis]
- rplC (b3320): 50S ribosomal subunit protein L3 [Translation, ribosomal structure and biogenesis]
- rpsJ (b3321): 30S ribosomal subunit protein S10 [Translation, ribosomal structure and biogenesis]
- fusA (b3340): elongation factor G [Translation, ribosomal structure and biogenesis]
- rpsG (b3341): 30S ribosomal subunit protein S7 [Translation, ribosomal structure and biogenesis]
- rpsL (b3342): 30S ribosomal subunit protein S12 [Translation, ribosomal structure and biogenesis]
- rplK (b3983): 50S ribosomal subunit protein L11 [Translation, ribosomal structure and biogenesis]
- rplA (b3984): 50S ribosomal subunit protein L1 [Translation, ribosomal structure and biogenesis]
- rplJ (b3985): 50S ribosomal subunit protein L10 [Translation, ribosomal structure and biogenesis]
- rplL (b3986): 50S ribosomal subunit protein L12 [Translation, ribosomal structure and biogenesis]
- rpoC (b3988): RNA polymerase subunit beta' [Transcription]
- rpsF (b4200): 30S ribosomal subunit protein S6 [Translation, ribosomal structure and biogenesis]
- priB (b4201): primosomal replication protein N [Replication, recombination and repair]
- rpsR (b4202): 30S ribosomal subunit protein S18 [Translation, ribosomal structure and biogenesis]
- rplI (b4203): 50S ribosomal subunit protein L9 [Translation, ribosomal structure and biogenesis]

Regulator: DksA
Function: Ribosome biogenesis
Category: Uncharacterized
Overlap with the known regulon: precision 83%, recall 39%
